Set: HP_SEVERE_GLOBAL_DEVELOPMENTAL_DELAY
Species: Homo sapiens
Database: MSigDB 2026.2.Hs, Human Phenotype Ontology
Description: Severe global developmental delay. A severe delay in the achievement of motor or mental milestones in the domains of development of a child. [https://orcid.org/0000-0002-6410-0882]
Exact source: HP:0011344

Members (271):
DEGS1, TBCK, MAB21L1, MAP2K2, BAIAP2, NDE1, SEL1L, GRM7, ACTL6B, PEX12, MT-TT, PIGS, ASNS, BRAF, INSR, SMC1A, MT-ND3, SUCLA2, RNU5B-1, PROP1, MT-TW, MT-ND1, PEX11B, ALG1, NEXMIF,
TBL1XR1, MPDU1, ADAR, JAG1, TMEM63B, SEMA5A, FOXP2, MED25, ZNF335, PHACTR1, ADK, PIGN, SNIP1, LGI1, JKAMP, ERCC5, KCNC2, FZR1, GLYCTK, DYNC1I2, NR4A2, RNASEH2C, SATB2, FGF13, TM2D3,
STRADA, GSX2, FTO, TXN2, PIGU, TANGO2, DPYD, RNU2-2, RTL1, TBR1, SPTBN4, KRAS, SLC25A19, PRORP, DAG1, SEPSECS, TUBA8, MAP2K1, CYB5R3, ZPR1, KIF15, RPS6KA3, KCNH1, RNU4-2, MADD,
LHX4, TRAPPC2L, FBXL4, GABRA2, SLC33A1, HESX1, DEPDC5, MT-TK, EXOC3L2, GABBR2, RNF2, TSEN2, MT-ND2, EXOC8, POMK, STAMBP, KDM2B, FIG4, NTRK2, GNPTAB, ALG12, DPYSL5, LAMB1, YWHAZ, CHASERR,
GAMT, PEX2, NKX6-2, CTNNA2, DNM1, VPS4A, TRA2B, MT-TV, LRRC7, FUT8, RNASEH2A, PEX6, DEAF1, MED16, MAPKAPK5, GRIN1, TMTC3, MT-TL1, SUPT7L, CACNA1I, DENND5A, MEG3, GEMIN4, BUB1B, TSEN15,
VPS11, YY1, MT-ND4, KARS1, ASXL3, CDKL5, PSMD12, GFM2, DHRS3, EIF2S3, CASK, MTR, KATNB1, ABCC6, ADNP, DHRSX, VPS51, CCDC47, KMT2B, GABRG2, TSEN34, EXTL3, DLK1, NAA10, COPB2,
PHGDH, GRM1, PURA, GTPBP1, TUBB3, ESAM, KCNJ6, RAB3GAP2, SLC25A46, CHKA, SLC9A6, INTS11, UNC80, TRAPPC12, ERCC6, PEX5, OTX2, PEX26, MTRR, PYCR2, FGFR3, TRIM8, EMG1, COG8, UGDH,
DPM1, PSMC3, PRIM1, ST3GAL3, ATPAF2, SYT1, VPS50, AP3D1, DALRD3, NTNG1, C18orf32, MEIS2, SLC30A9, RELN, MOCS3, MGAT2, ARNT2, GTPBP2, CRNKL1, ECHS1, CCT3, ACO2, GLUL, POLRMT, PEX19,
PEX3, WDR26, EIF4A2, SNX14, STXBP1, CYB5A, PPP1R21, MT-ND5, NIN, POMGNT1, TELO2, ACOX1, DOCK6, IFT56, H4C5, TUBB2A, ELFN1, MT-ATP6, MDGA2, ENPP1, ERCC1, DYRK1A, MN1, MRAP, PEX16,
ABAT, PEX13, UGGT1, WDR62, PLCB3, POU1F1, PEX14, SLC16A2, DOT1L, MECP2, ARX, GPHN, RBL2, CTNND2, CLTCL1, GLI2, ERCC2, RTTN, SCN2A, MT-ND6, TAF8, KDM5B, DYM, VPS53, KCNK3,
ALG2, NDUFA8, PPP2R5C, VPS35L, ATXN7L3, ADSL, EXOC2, RALGAPA1, PGBD5, PRMT7, UGP2, INTS1, PTPMT1, PEX1, FOXA2, RNASET2, PEX10, PIGG, PIGW, TSEN54, LSM11
